Organism: Homo sapiens
Source: BloodGen3 blood transcription modules
Method: co-expression across 16 blood transcriptome conditions

Genes (25):
- AGAP3 (ArfGAP with GTPase domain, ankyrin repeat and PH domain 3)
- ALDH1A1 (aldehyde dehydrogenase 1 family member A1)
- CHN2 (chimerin 2)
- CPNE8 (copine 8)
- EGR1 (early growth response 1)
- ENC1 (ectodermal-neural cortex 1)
- GLCE (glucuronic acid epimerase)
- GPBAR1 (G protein-coupled bile acid receptor 1)
- GPR162 (G protein-coupled receptor 162)
- HNMT (histamine N-methyltransferase)
- KCNMB1 (potassium calcium-activated channel subfamily M regulatory beta subunit 1)
- LOC731486
- NAAA (N-acylethanolamine acid amidase)
- NAGA (alpha-N-acetylgalactosaminidase)
- PDK4 (pyruvate dehydrogenase kinase 4)
- RASSF4 (Ras association domain family member 4)
- RNH1 (ribonuclease/angiogenin inhibitor 1)
- SH3TC1 (SH3 domain and tetratricopeptide repeats 1)
- SLC27A1 (solute carrier family 27 member 1)
- SLITRK4 (SLIT and NTRK like family member 4)
- SOWAHC (sosondowah ankyrin repeat domain family member C)
- STAB1 (stabilin 1)
- TSPAN4 (tetraspanin 4)
- ZFHX3 (zinc finger homeobox 3)
- ZNF385A (zinc finger protein 385A)

Module: M15.61 Monocytes
Module aggregate: A7
